Organism: Homo sapiens
Source: Harmonizome dataset HMDB Metabolites of Enzymes
Set type: metabolite
Association: protein-metabolite associations by manual literature curation
Measurement: association by literature curation

Genes (34):
APOA5, APOB, LIPE, LIPG, CPT2, APOE, LIPF, MTTP, PLB1, PNPLA4, MGLL, P4HB, CES1, MOGAT1, LIPC, CPT1A, PNLIP, LPL, APOA4, PNLIPRP1, CD36, SLC27A1, DGAT2, CPT1B, DGAT1,
PNPLA3, PNLIPRP2, CEL, MOGAT2, LIPA, APOC3, CETP, MOGAT3, APOA1

Set: TG(18:0/20:3n6/18:1(9Z))
Link: http://www.hmdb.ca/metabolites/HMDB45161
